NR4A3 (nuclear receptor subfamily 4 group A member 3)
Homo sapiens, ChEA3, GTEx co-expression library

Content: the 300 genes whose expression follows the factor's most closely across GTEx samples

Co-expressed genes (300):
ZNF331, SLC19A2, RNF122, MAFF, NR4A1, PRMT9, SKIL, ADAMTS1, NFIL3, RAB21, FLNC-AS1, PDE4D, ADAMTS4, LIMS1-AS1, JUNB, RBM24, FOSL2, C11orf96, CHD1, MN1, BCOR, MEF2D, CCNH, MIDN, BTG2,
TSC22D2, ZBTB21, TIPARP, PPARGC1A, SLC25A25, AAMDC, ABRA, CSRNP1, RBKS, HSPB2, HES4, DHRS7C, SERTAD1, NIPSNAP3B, TRAPPC2B, DOK7, PNRC1, PDLIM5, IL6, SNORA55, LIMS1, NGF, DNAJB5, SSPN, SMYD4,
LINC00689, MB, CHMP1B, TMEM38B, ALPK3, TMOD1, HSPB6, HAS1, STAG3L4, MAFK, UBR1, KLF10, FILIP1, USP36, SBDS, EMD, NFATC1, MAP3K20-AS1, CH25H, ADSS1, LINC00473, RHOQ, MEN1, CHSY1, FUNDC2,
FGF6, NAF1, SELENOK, PEBP4, PLPP7, LATS2, KDM6B, PTGES3L, SGCA, SLN, SRPK3, CCL2, ATP2A2, ZCWPW2, LMOD2, JOSD1, ZNF460, KCNE4, COX7A1, GPR3, GADD45B, COL4A2-AS1, PKDCC, SMAD7, LINC01479,
ACTN2, CDKN1A, PRKACA, RANBP2, DCUN1D3, ITGB1BP2, ATF3, FITM1, LDB3, SOCS3, KLHL15, SH3BGR, HBEGF, CACNA2D3-AS1, PTP4A3, XIRP1, KCTD20, ARID5B, CHCHD3, HEYL, GEM, SNAI1, SRL, PDLIM3, CFL2,
KBTBD13, MAPKAPK2, MYOM1, NAMA, FYCO1, SGCD, LIF, CAV3, MEF2C-AS1, IMMP2L, CTF1, DUSP3, SNHG11, GJA4, FYTTD1, LINC01128, LRRC39, UBE2B, TMEM182, JUND, TOB2, EGFLAM, VLDLR, SLCO5A1, DTWD2,
SLC25A12, MED14OS, NDUFS4, AKAP12, CYCS, LINC01679, MYOM2, PPTC7, PERM1, PAM, TCAP, MYLK2, FBXO40, LRRC14B, CPED1, B3GALNT2, ALPK2, GYS1, LRRC38, MIR1-1HG, CLIC5, ASB10, ELL2, MNAT1, SYNPO,
STBD1, LMCD1, DAPK3, ASB2, RILPL1, COL4A2-AS2, MYPN, MYL7, GZF1, PCDHB12, STYXL2, PDCD6, ANO5, MIR22HG, SLC25A4, HSPB7, SETD4, FTX, COQ7, SMPX, COX6A2, PGPEP1L, TNNC1, MUSTN1, MTHFR,
UFSP2, GPAT3, ANKRD9, LYSMD3, SGCG, ING4, TRDN, EIF2B3, MTLN, MTRF1L, MIR133A1HG, SPAG7, PHKG1, FHL1, PSME3IP1, SERTAD3, ALKBH5, RETREG3, ZCCHC2, MEDAG, MMP19, MAPK1IP1L, TNNI1, PRKN, NFU1,
IFT70B, NIPSNAP2, GFPT2, VPS33B, GPD1L, ANKRD37, ESYT2, BROX, PRKAA2, MYH6, MIR4506, HNRNPUL2, MTCP1, MYL4, PRKG1, TMEM143, TBX20, KCNA5, ARL5B, MED21, ACTC1, VPS26B, USP28, CACNA2D1, TSTD2,
DUSP29, FANCF, MYOM3, ABCC9, DPH6, GPR4, ZHX2, RBPMS2, DOLPP1, NOCT, VGLL2, STRN3, ANKRD1, MYOT, ACKR3, RNFT1-DT, KLHL33, COX14, MYOZ1, CACNA1C-IT2, PRKAG2, SLC7A2, WIPF2, PACSIN3, SIK2,
MYBPHL, PXDNL, RHOB, HCCAT5, SH3BP5, DPF3, UQCC5, PTGS2, CKM, MIMS1, YAF2, GADD45G, ADAMTS15, EDNRA, NMRK2, DNAJC27, ARMCX1, NT5C1A, LINC01954, LINC-PINT, PRXL2C, NDUFS2, RPL3L, SUCLA2, FSD2
